# N-methyl-D-aspartic acid

Organism: Homo sapiens
Source: DSigDB
Evidence: ChEMBL activity

Targets (4):
- EHMT2 (euchromatic histone lysine methyltransferase 2): Potency 22387.2 nM
- HSD17B10 (hydroxysteroid 17-beta dehydrogenase 10): Potency 25118.9 nM
- KDM4A (lysine demethylase 4A): Potency 22387.2 nM
- TSHR (thyroid stimulating hormone receptor): Potency 794.3 nM
